# SPANXN1

Organism: Homo sapiens
Source: miEAA, miRTarBase mature

microRNAs (16):
hsa-miR-5193, hsa-miR-1245b-5p, hsa-miR-1269a, hsa-miR-877-3p, hsa-miR-660-3p, hsa-miR-8058, hsa-miR-3142, hsa-miR-5009-5p, hsa-miR-6881-3p, hsa-miR-1269b, hsa-miR-432-5p, hsa-miR-1281, hsa-miR-4529-3p, hsa-miR-4515, hsa-miR-1288-3p, hsa-miR-4740-5p
